Gene set: cellular response to oxidative stress (GO:0034599)
Species: Saccharomyces cerevisiae
Database: YeastEnrichr library GO Biological Process 2018
Set type: genes annotated to a Gene Ontology biological process

Genes (66):
YDL124W GPX2 ACT1 TRR1 NQM1 VHR1 MXR1 FAP7 GAD1 GRX1 HSP12 HOG1 SCH9 URM1 GRX4 SOD2 YDR222W XBP1 YPR1 GND1 GLR1 YJR096W UBA4 TSA2 YKL069W
MSN4 TRX1 IRA2 ZTA1 CMK1 GCY1 GRX6 TSA1 MSN2 CMK2 YHB1 ALO1 MXR2 SRX1 NCE103 GRX5 POS5 GRX7 RIM15 FRM2 OXR1 ERV1 TRR2 STB5 GRX2
YBL055C OCA1 MTL1 NTG1 MHR1 YRR1 HYR1 YAP1 SVF1 TDA1 SNT2 SKN7 AFG1 EOS1 GRX3 GPX1
